Relations of Homo sapiens HCN3 in curated interaction databases, through Pathway Commons

HCN3 interacts with ACOT8 (DIP) [PMID 26596467]; ELAVL1 (BioGRID) [PMID 19322201]; HCN1 (BioGRID) [PMID 12928435]; HCN4 (BioGRID) [PMID 12928435, 33961781]; PRNP (BioGRID) [PMID 36543142]; RPS18 (DIP) [PMID 26596467]; TTYH1 (BioGRID) [PMID 33961781]; USP7 (DIP) [PMID 26596467]; USP9X (DIP) [PMID 26596467].